GO term: lactate transport
Species: Macaca mulatta
Database: Gene Ontology annotations
Description: The directed movement of lactate into, out of or within a cell, or between cells, by means of some agent such as a transporter or pore. Lactate is 2-hydroxypropanoate, CH3-CHOH-COOH; L(+)-lactate is formed by anaerobic glycolysis in animal tissues, and DL-lactate is found in sour milk, molasses and certain fruit juices.
Identifier: GO:0015727
Parent terms: is a monocarboxylic acid transport; is a organic hydroxy compound transport
Child terms with annotated genes: lactate transmembrane transport (5)
Aspect: biological process
Evidence codes: IEA electronic annotation

Genes annotated directly (1):
- SLC5A8 (solute carrier family 5 member 8): involved in, IEA

Further genes annotated to more specific terms (5):
- SLC16A7 (solute carrier family 16 member 7)
- SLC16A3 (solute carrier family 16 member 3)
- SLC16A8 (solute carrier family 16 member 8)
- SLC16A1 (solute carrier family 16 member 1)
- SLC5A12 (solute carrier family 5 member 12)
